palmitoyl hydrolase activity (GO:0098599)
Homo sapiens, miEAA, GO Annotations indirect mature

microRNAs (1):
- hsa-miR-98-5p
